ZNF623 (zinc finger protein 623)
Homo sapiens, ChEA3 tissue library, cervix

Content: genes co-expressed with the factor in samples of this tissue

Co-expressed genes (300):
ZNF621, ZBTB37, CREBZF, DGKE, FNBP4, TRAF5, RGPD8, WDR11, NHLRC2, MON2, SLC25A36, NR2C2, SCO1, ANAPC5, NKTR, RBM12B, OR7E162P, DDX17, SREK1, SCML1, KNTC1, ALG10B, REV1, CCDC66, PTCD3,
S100PBP, OTUD3, CCDC144BP, TARBP1, ATR, NUDT13, POLQ, TUT4, MRE11, RP11-1070B7.3, TTF2, CEP152, ATM, ZYG11A, SHPRH, RP11-30L15.4, PTPN4, NAA25, CEP295, ZNF451, HERC2P9, UBN2, GGNBP2, MBTD1, CEP95,
TTC14, TAS2R15P, RBM5, RCOR3, PRR14L, ATAD5, ZNF248, HNRNPH1, BIRC6, SLC4A7, PCNX1, TRPM7, MPHOSPH9, GOLGA8B, SPIN3, USP34, PRPF39, TAF1D, SLC11A2, CCDC14, GEN1, SNX18P1Y, ZNF714, ZDBF2, AL354822.1,
TAS2R14, FANCD2, CEP57, PRTG, DMXL1, ANAPC1, SETD6, HPS4, EIF4A2, EFCAB13, BRWD1, HERC2P2, RIMKLB, RP11-619A10.1, PAXBP1, WDR27, MLH3, CAPN7, CLDN20, DNAJC10, FANCB, DMTF1, UBE2G2, MAT2A, DDHD1,
ZNF507, MGA, RP11-123N4.4, AC064850.4, CCT6A3P, UBR5, NUFIP2, PTCD2, RP11-475E11.2, TSEN2, ZNF195, NEU3, ZKSCAN8, PFN1P2, SLC10A5, MRPS25, AHSA2P, HSPA8P19, KCTD9P1, RP11-568G11.4, DCAF13P3, BTAF1, GDAP2, HECTD2, WDR35,
YTHDC2, ZNF207, HMGB3P21, VPS13A, EFHC1, PANK3, PRP4K, CPLANE1, NR2C1, FAM76B, ANKRD36, WDR33, RP11-474D14.2, KIAA0753, CDCA7, SLC25A27, C2CD5, ABI2, PARP6, PUS7L, SLC5A3, RP3-408N23.4, GOLGA2P5, CELF1, CTD-2553L13.7,
RIF1, ENOSF1, TAS2R3, LRRC37A2, OGT, AHCTF1, SNX18P25, SCAI, CSPP1, RP11-203I2.2, SENP6, TIA1, IQCB1, OGA, CCDC93, SMYD4, HERC2P3, CLASP2, UGGT2, VPS13C, ETNK1, RBM6, NF1, ZGRF1, RNF169,
SLC25A16, RANBP2, SMCHD1, MDM4, TAS2R31, REV3L, RBM39, ANAPC10P1, ARID2, MDN1, ENTPD4, MARCHF6, AC026348.1, TAS2R4, ACAD11, RP11-192M23.1, ECHDC2, N4BP2L2, AL356585.1, AL356585.2, RP11-210N13.1, DDX18P1, FAN1, HELLS, LUC7L3,
ZNF37BP, WDFY2, B4GALNT2, THOC1, POTEF, POTEI, CRYZP1, FBXO9, UBR2, ZNF300, DNM1L, METTL8, ZNF587B, GOLGB1, HIF1AN, ACKR4, ALPK2, RNPC3, RP11-107K17.2, ASB14, SUGP2, PLEKHA1, ANGEL2, CPSF6, TAS2R50,
ARL17A, ZNF780A, PDE7A, TCTN1, TAS2R19, PPP1R9A, VPS26BP1, U2SURP, ZFP62, ZBED5, PEX1, FAM219B, RBSN, TAS2R20, PMS1, AC024560.3, SMAD2, MPDZ, NCBP3, BDP1, ANKRD20A8P, CCNT2, IRGQ, RP1-315G1.1, OR7E128P,
PLEKHA8, PHB1P9, SLC35F5, CCNL2, HMGB3P14, PHIP, DNA2, MCM8, CCAR1, TOR1AIP2, RP11-114F3.5, METTL3, ZC3H11A, CHD9, SCML2, TTC17, TRIM66, SETD2, TEX56P, SRD5A1, PRKDC, EIF3FP1, ZDHHC17, RANBP17, RP11-406H23.5,
AC011330.5, TLL1, MCM9, DENND11, AC092881.1, RP4-728D4.3, FRA10AC1, SMG1, PDE10A, SYT17, SRSF10, PGAP1, CLHC1, FBXL4, TUBE1, SPICE1, PDK1, THOC2, EXOG, SLC2A11, MKLN1, B3GALNT2, GK5, SCAF11, KATNBL1P3
